DrugBank Drug Targets
Organism: Homo sapiens
Source: Harmonizome
Sets of proteins targeted by drugs by manual literature curation

2,4-Diamino-6-[N-(3',5'-Dimethoxybenzyl)-N-Methylamino]Pyrido[2,3-D]Pyrimidine: DHFR
NCX 950: ADRB2
3-[1-(3-Aminopropyl)-1h-Indol-3-Yl]-4-(1-Methyl-1h-Indol-3-Yl)-1h-Pyrrole-2,5-Dione: DMPK, PDPK1
Pioglitazone: PPARG, PTGS1, SLCO1B1, SLCO1B3
  A member of the class of thiazolidenediones that is 1,3-thiazolidine-2,4-dione substituted by a benzyl group at position 5 which in turn is substituted by a 2-(5-ethylpyridin-2-yl)ethoxy group at position 4 of the phenyl ring. It exhibits hypoglycemic activity. (Chemical Entities of Biological Interest Ontology, CHEBI_8228)
N-{[4-(but-2-yn-1-yloxy)phenyl]sulfonyl}-5-methyl-D-tryptophan: ADAM17
[4-(1,3,2-Dioxaborolan-2-Yloxy)Methyl]Benzamidine: PRSS3
N-[7-(3-AMINOPHENYL)-5-METHOXY-1,3-BENZOXAZOL-2-YL]-2,5-DICHLOROBENZENESULFONAMIDE: FBP1
6-[3-(4-Morpholinyl)Propyl]-2-(3-Nitrophenyl)-5-Thioxo-5,6,-Dihydro-7h-Thienol[2',3':4,5]Pyrrolo[1,2-C]Imidazol-7-One: TNFRSF1A
Cis-[4,5-Bis-(4-Bromophenyl)-2-(2-Ethoxy-4-Methoxyphenyl)-4,5-Dihydroimidazol-1-Yl]-[4-(2-Hydroxyethyl)Piperazin-1-Yl]Methanone: MDM2
(R)-N-(3-Indol-1-Yl-2-Methyl-Propyl)-4-Sulfamoyl-Benzamide: CA2
(2S)-3-[4-(acetylamino)phenoxy]-2-hydroxy-2-methyl-N-[4-nitro-3-(trifluoromethyl)phenyl]propanamide: AR
2-(4-Morpholinyl)-8-Phenyl-4h-1-Benzopyran-4-One: PIK3CG, PIM1
(2R)-N-HYDROXY-2-[(3S)-3-METHYL-3-{4-[(2-METHYLQUINOLIN-4-YL)METHOXY]PHENYL}-2-OXOPYRROLIDIN-1-YL]PROPANAMIDE: ADAM17
  A hydroxamic acid that has formula C25H27N3O4. (Chemical Entities of Biological Interest Ontology, CHEBI_40083)
2-(4-{(3S,5S)-5-[(3,3-difluoropyrrolidin-1-yl)carbonyl]pyrrolidin-3-yl}piperazin-1-yl)pyrimidine: DPP4
3-[3-(2,3-Dihydroxy-Propylamino)-Phenyl]-4-(5-Fluoro-1-Methyl-1h-Indol-3-Yl)-Pyrrole-2,5-Dione: GSK3B
7-Methyl-Guanosine-5'-Triphosphate: EIF4E
N-Methyl-N-(Methylbenzyl)Formamide: REN
N-[1-(4-CARBAMIMIDOYL-BENZYLCARBAMOYL)-3-METHYLSULFANYL-PROPYL]-3-HYDROXY-2-PROPOXYAMINO-BUTYRAMID: F7
{4-[3-(6,7-Diethoxy-Quinazolin-4-Ylamino)-Phenyl]-Thiazol-2-Yl}-Methanol: FBP1
(3AS,4R,9BR)-2,2-DIFLUORO-4-(4-HYDROXYPHENYL)-1,2,3,3A,4,9B-HEXAHYDROCYCLOPENTA[C]CHROMEN-8-OL: ESR1, ESR2
(2S)-4-METHYL-2-(3-PHENYLTHIOUREIDO)-N-((3S)-TETRAHYDRO-2-HYDROXY-3-FURANYL)PENTANAMIDE: CAPN1
  A monohydroxytetrahydrofuran that has formula C17H25N3O3S. (Chemical Entities of Biological Interest Ontology, CHEBI_41825)
Novo Nordisk a/S Compound: PTPN1
5-(4-CHLORO-5-PHENYL-3-THIENYL)-1,2,5-THIADIAZOLIDIN-3-ONE 1,1-DIOXIDE: PTPN1
3,4-DIHYDRO-4-OXO-3-((5-TRIFLUOROMETHYL-2-BENZOTHIAZOLYL)METHYL)-1-PHTHALAZINE ACETIC ACID: AKR1B1, AKR1B10
  A phthalazine that has formula C19H12F3N3O3S. (Chemical Entities of Biological Interest Ontology, CHEBI_46609)
N-(2-AMINOETHYL)-2-{3-CHLORO-4-[(4-ISOPROPYLBENZYL)OXY]PHENYL} ACETAMIDE: PDK2
Uridine 5'-Triphosphate: UCK2
PARA-NITROPHENYL PHOSPHONOBUTANOYL L-ALANINE: IGHG1
6,4'-Dihydroxy-3-Methyl-3',5'-Dibromoflavone: TTR
3-(2-AMINOQUINAZOLIN-6-YL)-4-METHYL-N-[3-(TRIFLUOROMETHYL)PHENYL]BENZAMIDE: LCK
4-[[(1E)-2-(4-CHLOROPHENYL)ETHENYL]SULFONYL]-1-[[1-(4-PYRIDINYL)-4-PIPERIDINYL]METHYL]PIPERAZINONE: F10
  A pyridylpiperidine that has formula C23H27ClN4O3S. (Chemical Entities of Biological Interest Ontology, CHEBI_47751)
